Regulation of RUNX1 Expression and Activity
Homo sapiens, Harmonizome dataset Reactome Pathways 2024

Link: https://reactome.org/PathwayBrowser/#/R-HSA-8934593
Set type: pathway
Association: protein-pathway associations from curated pathways
Measurement: association by literature curation

Genes (17):
AGO1 AGO2 AGO3 AGO4 CBFB CCND1 CCND2 CCND3 CDK6 MOV10 PML PTPN11 RUNX1 SRC TNRC6A TNRC6B TNRC6C
